# Congenital Plasminogen Deficiency

Organism: Homo sapiens
Source: Rat Genome Database disease ontology annotations
Evidence codes: IAGP association of genotype and phenotype

Genes annotated directly (1):
- PLG (plasminogen): IAGP from ClinVar PMID:25741868

Identifier: DOID:9000667
Synonyms: Hypoplasminogenemia
Parent terms: is a Coagulation Protein Disorders
